Trident acetabulum
Homo sapiens, Human Phenotype Ontology gene annotations

Abnormal appearance of the acetabulum characterized by spurs at the medial and lateral acetabular margin and in the center of the acetabulum, giving rise to shape resembling a three-pronged spear sadi to resemble a trident.

Identifier: HP:0034374
Synonyms: Trident acetabula
Parent terms: is a Acetabular spurs

Genes with this phenotype in their diseases (2):
- DYNLT2B (dynein light chain Tctex-type 2B): short-rib thoracic dysplasia 17 with or without polydactyly (OMIM:617405, 5/7)
- EXTL3 (exostosin like glycosyltransferase 3): immunoskeletal dysplasia with neurodevelopmental abnormalities (OMIM:617425, 3/3)
